Kinase: CASK (calcium/calmodulin dependent serine protein kinase)
Organism: Homo sapiens
Source: KEA3, prePPI library
Content: binding partners predicted by PrePPI

Interacting proteins (570):
MAP4K4, AAK1, HMGB2, MAPK8, TCF3, SIX4, ROCK2, LIN7B, FCHSD2, PALLD, RPS6KC1, SIK1, CADM1, NLK, EPB41L5, SMARCA5, MATK, WBP11, MEIS2, TNNI2, UIMC1, CDKL2, PCBP2, PALS1, MIA3,
CAMK1D, ESR2, SMAD3, AKT3, STX1B, ARHGAP42, ECT2, TGFBR1, PAK3, ROCK1, NRXN2, PDX1, UBQLN1, CAPRIN1, WDR20, GLI3, RAF1, PRKCH, PDE4D, STAT3, CSNK1E, ENAH, DCLK1, EGFR, IRS2,
SHANK2, DLGAP4, TRAF6, AURKA, CSNK2A2, ARHGEF7, SLC16A6, PCDH19, NR3C1, SLK, HIVEP1, SDC4, STX3, MAPK6, SBNO1, MPP7, PDGFRA, KCNJ2, CAMK2B, F11R, UBD, TBR1, STK17B, CDK9, SHANK3,
ESR1, PRKCG, ROR1, YWHAH, NPHP1, NPAS4, SP1, DLG1, RPS6KB1, SGK3, SUMO2, SH2D4A, DVL2, YLPM1, MARK2, PPFIA4, KIF26B, PLK2, PRKCE, CRK, SDC3, PAXIP1, MAPK14, CD28, FGFR2,
FOXRED2, MASTL, ABLIM1, VSX2, CDK2, MARK4, SGK2, ARHGEF11, ARRB2, MRTFB, PRKAR2A, GNB1, SS18, FBXO11, ACTB, YWHAQ, RBL1, CDK14, CREB1, SCYL2, MAPK9, HIPK3, SDC2, APBA2, RXRA,
STK32B, CPSF6, IRS1, DAPK2, MAP3K21, DLGAP1, JAK1, FYB1, KALRN, CTNNA1, PRKG2, MADD, MAP4K2, RASA1, TAF1, ABI2, HSP90AB1, IRAK1, DTNB, PRKCA, GSK3B, EPHA10, WNT7B, SUMO1, PTK7,
MYC, HDAC2, CDK7, GTF2I, PHACTR2, ACVR1C, MARK1, ADRB2, MAP3K10, CAMK2D, CSNK1A1, EIF4A3, NRXN1, SFN, SORBS1, TRIM22, MAPKAPK5, CHEK1, TOP2B, EZR, CD81, CIT, DNM1, HDAC4, RAD21,
AKIRIN2, TNKS, CDK13, NCOA6, TANC1, RPS6KA3, PRKACG, SATB2, KCNJ12, CAMK2A, STK38L, SYN1, JAK2, MAP3K2, NEDD9, TP63, TLN2, CBL, APBA3, SBK1, CXADR, TERF1, SNTB2, ERBB2, NEDD4,
ESYT2, BCAR1, DLG4, ARIH1, CAMKK2, FYN, PLS3, DST, TAOK3, MYLK, PPP4R3A, R3HDM1, SMAD1, UBQLN2, HSPA8, CLSTN1, STK17A, SPTBN1, CD9, TBCK, PRKACB, B2M, MAST3, RBBP6, MAPK1,
VAV1, PKIA, ATF2, SMARCA2, SYNJ2, UTRN, PHKG2, MED13, PBX1, STAT6, MLLT6, AR, KCNA4, ELL3, HSP90AA1, IL15RA, GABPB2, LATS1, MAP4K5, NUAK1, GLS2, CDK17, SESN3, SKAP1, PRKD3,
HTATSF1, HGS, PKN2, LATS2, LYN, DAPK3, GNAS, NEDD1, STAT1, MED12, PRKCB, APBA1, WAS, RAD23B, TERF2, PRKAA2, CDC42BPA, SH3D19, ELAVL1, CDK4, MAP3K4, PRKN, CNTNAP4, ULK3, ITGA4,
CTTN, PTGS2, ACTN1, CUL1, ID1, RBL2, CD151, ETS1, CAMK2G, PRKD2, PARD3, UBTD2, CASK, RPS6KB2, SIK3, SCAP, EPS8L1, BMPR2, WNK3, SIN3A, PSKH2, CASKIN1, SNX6, YWHAB, COPB1,
PLXNC1, TP53, RPH3A, NPR1, ATM, PKN3, FNBP1L, OXSR1, CTNNB1, PARP1, AKT2, KMT2A, CDK11B, PRKCI, GRK6, MAP3K11, FGFR1, HOXB9, CLCF1, VAV2, RAB3A, MYO6, FN1, CNTNAP2, PTK2,
GLIS3, CDK1, RELA, RTN4, CSNK2A1, MAGI1, CSNK1D, CDK6, STK38, MTFR1, GABPB1, SYNJ2BP, MED14, MSN, APC, ULK2, TRIB1, NRBP1, DYRK1B, MRPL47, GRK4, GCNT3, PRKAA1, SHC1, THRAP3,
FAT1, TRIO, PRP4K, SOX11, MAP2K7, MTA2, ABL1, ADGRG1, CHRNA7, NRXN3, MARS1, EEF2, DYRK1A, BMPR1A, STK4, ACVR2A, PTPN11, GAB1, ABI1, WHRN, YWHAE, FAF1, DDR2, DOCK7, NEK4,
FUT8, CREBBP, TESK2, ATP2B4, NF1, UHRF1, CDK10, FER, HDAC1, MAP4K3, RB1, ELL2, ZCCHC14, TMEM17, IL18, DUSP3, MAP3K3, HIF1A, PIK3R1, PRKG1, LIMK2, UHMK1, SOX18, BRSK2, CDK18,
YES1, PRKX, MYBPHL, MAP3K8, PRKD1, PTEN, UBC, FRK, MAP3K20, TAMALIN, CAMK4, RNF111, BRCA1, CD2AP, CACNA2D1, TCF7L2, SMARCA4, PRKDC, GRB2, PAK2, NCK1, EPS8L3, CEP128, SEC23A, CCND1,
NEK3, PDPK1, PTK2B, STAMBP, EP300, UBFD1, PRKACA, PTPN4, STK3, STK32C, VAV3, ARHGAP32, ANKRD50, COBL, MAPKAPK2, SIK2, TSPYL2, CUL3, MAP2K5, PRPF6, CAMK1G, PPFIA2, CLK4, HIPK2, PKNOX1,
TRIM26, PRKCD, CAND1, FGD4, SRC, LIN7A, VRK3, AFDN, EPS8L2, SPATA2, TNIK, STK25, ABL2, SDC1, RPS6KA5, SMAD2, MARK3, KCNJ4, SIRT1, FLNB, ZNF462, RIOK3, GRK2, PPP1R2, UBTD1,
EPS8, MAP4K1, MAPKAPK3, DAG1, TTBK2, CSNK1G2, DAB2, NTRK1, CILK1, ADNP, YWHAZ, PPM1B, APP, FLNC, SRPK2, RBM27, AGGF1, NPHS1, TLK2, RYK, CDC42BPB, ARHGEF26, SOX8, MAP3K1, CAMK1,
FGFR4, STAT5B, ILK, LIN7C, CDC42BPG, MAX, WASF1, TAF7, DAAM1, PLK4, DDX5, HSPA4, IRAK4, SMAD4, STAT5A, HIPK1, EPB41, XPO1, NOTCH1, ERBIN, ARRB1, SQSTM1, TNKS2, WDR44, EFCAB7,
RPS6KA6, PKN1, UBE3A, GRIP1, GRK5, NKX2-1, PAK1, TBL1X, CSK, MAST1, KAZN, BAG6, TUBB, CAMKV, HNRNPA2B1, GRIK2, CHUK, IKBKB, VCAM1, ATXN1, HCK, CSNK2A3, DR1, MAP3K7, MAST2,
CDKL1, DAPK1, PPFIA1, TRIB2, SOX2, RPS6KA4, CSNK1G3, STAT2, SMARCC1, BNIP3L, HMGB1, P2RX7, TLK1, TIAM1, CLTC, STK39, GABPA, AKT1, YWHAG, PCM1
